Stargardt disease 4
Drosophila melanogaster, Alliance of Genome Resources disease annotations

A stargardt disease that is characterized by decreased central vision, atrophy of the macula and underlying retinal pigment epithelium, and frequent presence of prominent flecks in the posterior pole of the retina and has material basis in heterozygous mutation in the prominin-1 gene on chromosome 4p15.

Identifier: DOID:0061239
Synonyms: STGD4
Parent terms: is a Stargardt disease
Evidence codes: IEA electronic annotation

Associated genes (2):
- CG45067 (uncharacterized protein): implicated via orthology, IEA based on PROM1 (Hsa)
- promL (prominin-like): implicated via orthology, IEA based on PROM1 (Hsa)
